GO0052795 exo alpha 2 >6 sialidase activity
Mus musculus, miEAA, miRWalk GO mature

microRNAs (1):
- mmu-miR-7b-5p
